Organism: Homo sapiens
Source: CellMarker 2.0
Tissue: Tonsil
Condition: Head And Neck Squamous Cell Carcinoma

Marker genes (2):
- MS4A1 (membrane spanning 4-domains A1): experiment (PMID 31924475)
- CD19 (CD19 molecule): experiment (PMID 31924475)

Cell type: B cell, Tonsil, Head And Neck Squamous Cell Carcinoma
Cell Ontology: CL:0000236
Papers: Immune Landscape of Viral- and Carcinogen-Driven Head and Neck Cancer. Immunity 2020 (PMID 31924475)
